L-isoleucine:2-oxoglutarate transaminase activity
Mus musculus, Gene Ontology annotations

Catalysis of the reaction: L-isoleucine + 2-oxoglutarate = (S)-3-methyl-2-oxopentanoate + L-glutamate.

Identifier: GO:0052656
Synonyms: L-isoleucine aminotransferase activity; L-isoleucine-2-oxoglutarate transaminase activity
Parent terms: is a branched-chain-amino-acid:2-oxoglutarate transaminase activity
Aspect: molecular function
Evidence codes: IBA biological aspect of ancestor; IEA electronic annotation; ISO sequence orthology; ISS sequence or structural similarity

Genes annotated directly (2):
- Bcat1 (branched chain aminotransferase 1, cytosolic): enables, ISS; IBA; ISO; IEA
- Bcat2 (branched chain aminotransferase 2, mitochondrial): enables, IBA; ISO; IEA
